Organism: Homo sapiens
Source: miEAA, miRPathDB GO Biological process mature

microRNAs (9):
hsa-miR-125a-5p, hsa-miR-125b-5p, hsa-miR-135a-5p, hsa-miR-148a-3p, hsa-miR-200a-3p, hsa-miR-200c-3p, hsa-miR-223-3p, hsa-miR-29b-3p, hsa-miR-451a

microRNA set: T cell lineage commitment
